# embryonic eye morphogenesis (GO:0048048)

Organism: Danio rerio
Source: FishEnrichr library GO Biological Process GeneRIF Predicted zscore
Set type: genes predicted for the term from their co-expression with genes already linked to it

Genes (111):
nipblb snu13b foxi1 gar1 rap1aa smo utp25 dkc1 ror2 selenoh ncaph jdp2b esco2 selenon id1 vox plrg1 gsc tcf21 kri1 sox19a ybx1 tp53 sae1 gpc4
pcna sdc4 hes3 snw1 her7 ruvbl1 prim1 ssrp1a apela dvl2 pax3a ttk nolc1 nucleolin cdc25b ctcf cxcr4a arf1 nog1 arf5 ruvbl2 asb11 dpy30 smarca4a bmp7a
gdf3 polr1d eif4ebp3l tor1 nxt2 her1 slc16a1b pou5f3 chd7 spry4 sfrp1a etv4 vrtn polr1c ddx27 tbx16 slc43a1a brd2a snai1a cdt1 gspt1l etv5b crip2 pes1 mych
greb1 tdgf1 ube2ia crispld2 elavl1a cenpw dhfr smad5 ezh2 wls pip5k1aa cdx4 metap2b ccnd1 foxh1 smyd5 actl6a bmp2b alcamb atp2b1a naa10 bmp4 crabp2b hspb1 nup62l
prps1a ddx39ab hdac1 cdk9 dhx16 sox3 rac1a stm sp5l hcfc1a nop10
